Organism: Canis lupus familiaris
Source: Gene Ontology annotations
Aspect: biological process
Evidence codes: IBA biological aspect of ancestor; IEA electronic annotation

Genes annotated directly (1):
- SECTM1 (secreted and transmembrane 1): involved in, IBA

Genes annotated directly: involved in, IEA (4):
- B2M (beta-2-microglobulin)
- FZD5 (frizzled class receptor 5)
- MALT1 (MALT1 paracaspase)
- TRAF2 (TNF receptor associated factor 2)

Further genes annotated to more specific terms (8):
DENND1B IL18 IL18R1 IL1B PRKCZ RSAD2 SLAMF1 TBX21

GO term: positive regulation of T cell cytokine production
Any process that activates or increases the frequency, rate, or extent of T cell cytokine production.
Identifier: GO:0002726
Synonyms: positive regulation of T lymphocyte cytokine production; positive regulation of T-cell cytokine production; positive regulation of T-lymphocyte cytokine production; up regulation of T cell cytokine production; up-regulation of T cell cytokine production; upregulation of T cell cytokine production
Parent terms: is a positive regulation of T cell mediated immunity; is a positive regulation of cytokine production involved in immune response; is a regulation of T cell cytokine production
Regulates: positively regulates T cell cytokine production
Child terms with annotated genes: positive regulation of T-helper 2 cell cytokine production (3); positive regulation of T-helper 1 cell cytokine production (5)
